Set: NADP binding (GO:0050661)
Species: Caenorhabditis elegans
Database: WormEnrichr library Coexpression Predicted GO Molecular Function 2018
Set type: genes predicted for the term from their co-expression with genes already linked to it

Genes (95):
- anat-1 (N-acetyltransferase domain-containing protein)
- arrd-17 (Arrestin domain-containing protein 17)
- arx-7 (Actin-related protein 2/3 complex subunit 5)
- bbs-5 (BBSome complex member bbs-5)
- bro-1 (Core-binding factor subunit beta homolog bro-1)
- C09D4.1 (putative MFS-type transporter C09D4.1)
- C38C3.4 (non-specific serine/threonine protein kinase)
- C47G2.3 (Mitochondrial import inner membrane translocase subunit tim-22)
- cal-1 (Calmodulin-like protein;EF-hand domain-containing protein)
- cal-2 (EF-hand domain-containing protein)
- ceeh-1 (Epoxide hydrolase 1)
- ceh-22 (Homeobox domain-containing protein;Homeobox protein ceh-22)
- ces-1 (C2H2-type domain-containing protein)
- cex-2 (Calexcitin-2)
- comt-5 (O-methyltransferase)
- coq-3 (Ubiquinone biosynthesis O-methyltransferase, mitochondrial)
- cri-2 (Putative metalloproteinase inhibitor tag-225)
- dhs-21 (L-xylulose reductase)
- dlc-2 (putative dynein light chain 2, cytoplasmic)
- dlc-3 (Dynein light chain)
- egl-38 (Paired box protein 5 homolog)
- endu-1 (Endoribonuclease endu-1)
- F25E2.3 (Acyl-CoA thioesterase II)
- F35H10.5 (Centromere protein X)
- F37F2.2 (putative signal recognition particle 19 kDa protein)
- F41E7.2 (Cation/H+ exchanger transmembrane domain-containing protein)
- F48F7.3 (Hexosyltransferase)
- F49C12.12 (DUF1648 domain-containing protein;Ribonuclease kappa)
- F56C11.3 (Sulfhydryl oxidase)
- fax-1 (Nuclear hormone receptor family member fax-1)
- fbxl-1 (F-box/LRR-repeat protein fbxl-1)
- flp-18 (SVPGVLRF-amide 3)
- flp-22 (SPSAKWMRF-amide 3)
- gpa-9 (Guanine nucleotide-binding protein alpha-9 subunit)
- gst-20 (glutathione transferase)
- gstk-2 (Glutathione s-transferase kappa 2)
- gtf-2A2 (Transcription initiation factor IIA subunit 2)
- guk-1 (guanylate kinase)
- hda-11 (Histone deacetylase 11)
- hgo-1 (Homogentisate 1,2-dioxygenase)
- his-35 (Histone H2A)
- his-71 (Histone H3.3 type 1)
- hlh-15 (Helix-loop-helix protein 15)
- hlh-6 (Helix-loop-helix protein 6)
- hpo-18 (ATP synthase subunit epsilon, mitochondrial)
- inx-12 (Innexin-12)
- iscu-1 (NIF system FeS cluster assembly NifU N-terminal domain-containing protein)
- jun-1 (BZIP domain-containing protein;Transcription factor jun-1)
- lin-28 (Protein lin-28)
- lsm-5 (U6 snRNA-associated Sm-like protein LSm5)
- mps-2 (MiRP K channel accessory Subunit)
- mrps-11 (Ribosomal protein S11)
- mtq-2 (Methyltransferase HEMK2)
- nape-1 (N-acyl-phosphatidylethanolamine-hydrolyzing phospholipase D 1)
- nhx-1 (Sodium/hydrogen exchanger)
- nipi-4 (Protein nipi-4)
- nlp-40 (Peptide P4)
- nobh-1 (RNA-binding protein NOB1)
- nxt-1 (NTF2-related export protein)
- pnc-1 (nicotinamidase)
- pvf-1 (Platelet-derived growth factor (PDGF) family profile domain-containing protein)
- R07E4.3 (Cytochrome b-c1 complex subunit 8)
- R12E2.13 (MIR domain-containing protein)
- rab-19 (Ras-related protein Rab-43)
- rab-39 (Ras-related protein rab-39)
- ral-1 (small monomeric GTPase)
- rnh-1.0 (Ribonuclease H1;ribonuclease H)
- rpb-11 (putative DNA-directed RNA polymerase II subunit RPB11)
- rpl-23 (Large ribosomal subunit protein uL14)
- slc-36.5 (Amino acid transporter transmembrane domain-containing protein)
- snr-5 (putative small nuclear ribonucleoprotein F)
- sod-1 (Superoxide dismutase)
- sod-4 (Extracellular superoxide dismutase;Superoxide dismutase)
- spp-1 (Saposin B-type domain-containing protein)
- sulp-5 (STAS domain-containing protein)
- sup-9 (Two pore potassium channel protein sup-9)
- szy-2 (Protein phosphatase inhibitor 2)
- T04G9.4 (L-aminoadipate-semialdehyde dehydrogenase-phosphopantetheinyl transferase)
- T09F5.1 (Hexosyltransferase)
- T13F2.2 (Putative RNA polymerase II transcriptional coactivator)
- timm-23 (Mitochondrial import inner membrane translocase subunit TIM23)
- timp-1 (NTR domain-containing protein)
- tli-1 (CUE domain-containing protein)
- tnc-2 (Troponin C)
- tppp-1 (Tubulin polymerization-promoting protein homolog)
- trx-4 (Thioredoxin)
- twk-7 (TWiK family of potassium channels protein 7)
- unc-3 (Transcription factor unc-3)
- vps-25 (Vacuolar protein-sorting-associated protein 25)
- Y39B6A.3 (Iron-sulfur cluster assembly 1 homolog, mitochondrial)
- Y42A5A.1 (Aminopeptidase)
- Y43C5A.3 (FIP (Fungus-Induced Protein) Related)
- Y57G11C.33 (Ras modification protein ERF4)
- Y71F9AR.2 (small monomeric GTPase)
- znf-593 (Zinc finger protein 593 homolog)
